# B800-850 antenna complex

Organism: Homo sapiens
Source: Enrichr library Jensen COMPARTMENTS
Set type: proteins located in a subcellular compartment
Resource: http://compartments.jensenlab.org/

Genes (67):
- ACKR5 (atypical chemokine receptor 5)
- ALLC (allantoicase)
- AMH (anti-Mullerian hormone)
- ARPP21 (cAMP regulated phosphoprotein 21)
- ATOH1 (atonal bHLH transcription factor 1)
- BFSP2 (beaded filament structural protein 2)
- BMPR2 (bone morphogenetic protein receptor type 2)
- CA2 (carbonic anhydrase 2)
- CA3 (carbonic anhydrase 3)
- CA5A (carbonic anhydrase 5A)
- CA6 (carbonic anhydrase 6)
- CA7 (carbonic anhydrase 7)
- CAB39 (calcium binding protein 39)
- CACNB3 (calcium voltage-gated channel auxiliary subunit beta 3)
- CARS1 (cysteinyl-tRNA synthetase 1)
- CAVIN2 (caveolae associated protein 2)
- CER1 (cerberus 1, DAN family BMP antagonist)
- CHRDL2 (chordin like 2)
- CLPS (colipase)
- CPA1 (carboxypeptidase A1)
- CPA2 (carboxypeptidase A2)
- CPOX (coproporphyrinogen oxidase)
- CPQ (carboxypeptidase Q)
- CSN2 (casein beta)
- CYP24A1 (cytochrome P450 family 24 subfamily A member 1)
- CYP26A1 (cytochrome P450 family 26 subfamily A member 1)
- DCD (dermcidin)
- GPR152 (G protein-coupled receptor 152)
- GZMM (granzyme M)
- HBEGF (heparin binding EGF like growth factor)
- HPSE (heparanase)
- ISL1 (ISL LIM homeobox 1)
- LALBA (lactalbumin alpha)
- LARS1 (leucyl-tRNA synthetase 1)
- LBX1 (ladybird homeobox 1)
- LHPP (phospholysine phosphohistidine inorganic pyrophosphate phosphatase)
- LMX1A (LIM homeobox transcription factor 1 alpha)
- MGAM (maltase-glucoamylase)
- MT-CYB (mitochondrially encoded cytochrome b)
- MYBPH (myosin binding protein H)
- NBL1 (NBL1, DAN family BMP antagonist)
- NME1-NME2 (NME1-NME2 readthrough)
- PGAP3 (post-GPI attachment to proteins phospholipase 3)
- PLOD1 (procollagen-lysine,2-oxoglutarate 5-dioxygenase 1)
- PLOD2 (procollagen-lysine,2-oxoglutarate 5-dioxygenase 2)
- PMS1 (PMS1 homolog 1, mismatch repair system component)
- PRDM10 (PR/SET domain 10)
- PRLR (prolactin receptor)
- PTP4A2 (protein tyrosine phosphatase 4A2)
- RAF1 (Raf-1 proto-oncogene, serine/threonine kinase)
- RHOQ (ras homolog family member Q)
- RLIM (ring finger protein, LIM domain interacting)
- RNH1 (ribonuclease/angiogenin inhibitor 1)
- SARS1 (seryl-tRNA synthetase 1)
- SARS2 (seryl-tRNA synthetase 2, mitochondrial)
- SCN4A (sodium voltage-gated channel alpha subunit 4)
- SCN5A (sodium voltage-gated channel alpha subunit 5)
- SHH (sonic hedgehog signaling molecule)
- SIX3 (SIX homeobox 3)
- SLN (sarcolipin)
- SOST (sclerostin)
- SRI (sorcin)
- STUB1 (STIP1 homology and U-box containing protein 1)
- TLR5 (toll like receptor 5)
- TYRP1 (tyrosinase related protein 1)
- UQCRFS1 (ubiquinol-cytochrome c reductase, Rieske iron-sulfur polypeptide 1)
- WNT1 (Wnt family member 1)
